# positive regulation of ATF6-mediated unfolded protein response

Organism: Sus scrofa
Source: Gene Ontology annotations
Aspect: biological process
Evidence codes: IEA electronic annotation

Any process that activates or increases the frequency, rate or extent of the ATF6-mediated unfolded protein response.

Genes annotated directly (1):
- ATF6 (activating transcription factor 6): involved in, IEA

Identifier: GO:1903893
Synonyms: positive regulation of activating transcription factor 6 signaling in unfolded protein response; positive regulation of ATF6 branch of UPR; positive regulation of endoplasmic reticulum unfolded protein response; ATF6 signaling; positive regulation of UPR signaling by ATF6 stress sensor; up regulation of activating transcription factor 6 signaling in unfolded protein response; up regulation of ATF6 branch of UPR
Parent terms: is a positive regulation of endoplasmic reticulum unfolded protein response; is a regulation of ATF6-mediated unfolded protein response
Regulates: positively regulates ATF6-mediated unfolded protein response
